Variola virus palmytilated EEV membrane glycoprotein (gene: C17L)
Homo sapiens, Enrichr library Virus-Host PPI P-HIPSTer 2020

Set type: human proteins that interact, or are predicted to interact, with a virus or viral protein
Resource: http://phipster.org/

Genes (27):
- YWHAG (tyrosine 3-monooxygenase/tryptophan 5-monooxygenase activation protein gamma)
- ARHGEF4 (Rho guanine nucleotide exchange factor 4)
- BAG3 (BAG cochaperone 3)
- NDUFA9 (NADH:ubiquinone oxidoreductase subunit A9)
- SUMO2 (small ubiquitin like modifier 2)
- YWHAZ (tyrosine 3-monooxygenase/tryptophan 5-monooxygenase activation protein zeta)
- FN1 (fibronectin 1)
- YWHAQ (tyrosine 3-monooxygenase/tryptophan 5-monooxygenase activation protein theta)
- SIRT1 (sirtuin 1)
- ELAVL1 (ELAV like RNA binding protein 1)
- PLD1 (phospholipase D1)
- STAT3 (signal transducer and activator of transcription 3)
- STAT1 (signal transducer and activator of transcription 1)
- AHCY (adenosylhomocysteinase)
- SFN (stratifin)
- GRB2 (growth factor receptor bound protein 2)
- BRCA1 (BRCA1 DNA repair associated)
- PAICS (phosphoribosylaminoimidazole carboxylase and phosphoribosylaminoimidazolesuccinocarboxamide synthase)
- YWHAH (tyrosine 3-monooxygenase/tryptophan 5-monooxygenase activation protein eta)
- YWHAE (tyrosine 3-monooxygenase/tryptophan 5-monooxygenase activation protein epsilon)
- YWHAB (tyrosine 3-monooxygenase/tryptophan 5-monooxygenase activation protein beta)
- EGFR (epidermal growth factor receptor)
- SACK1F (scaffolding CK1 anchoring protein F)
- PSMD4 (proteasome 26S subunit ubiquitin receptor, non-ATPase 4)
- VCAM1 (vascular cell adhesion molecule 1)
- CSNK2A1 (casein kinase 2 alpha 1)
- SRC (SRC proto-oncogene, non-receptor tyrosine kinase)
